Organism: Homo sapiens
Source: Rat Genome Database disease ontology annotations
Evidence codes: ISO sequence orthology

Genes annotated directly (1):
- CTSL (cathepsin L): ISO PMID:15694131

Further genes annotated to more specific terms (3):
POSTN, TTR, COMP

Disease: Sprains and Strains
A collective term for muscle and ligament injuries without dislocation or fracture. A sprain is a joint injury in which some of the fibers of a supporting ligament are ruptured but the continuity of the ligament remains intact. A strain is an overstretching or overexertion of some part of the musculature.
Identifier: DOID:9000934
Synonyms: Sprain; sprains; Strain; strains
Parent terms: is a Wounds and Injuries
Child terms with annotated genes: Cumulative Trauma Disorders (3)
